# nevirapine CTD 00007321

Organism: Homo sapiens
Source: Enrichr library DSigDB
Set type: genes related to a drug: targets, kinase assay hits, perturbation signatures and literature links
Resource: http://tanlab.ucdenver.edu/DSigDB/DSigDBv1.0/

Genes (38):
CYP2C9, LCAT, CYP3A4, ABCC2, NR1I3, VEGFA, ALB, PPARG, CETP, IL6, CYP2D6, SREBF1, HGF, IFNG, ADIPOQ, EGF, LPL, ABCC1, TDP1, CYP2B6, ABCC3, TSHB, SLC5A5, KRT18, TSHR,
EGFR, KLK3, CYP1A2, CEBPA, ABCB1, APOA1, TG, LEP, AR, ABCG2, TPO, CYP2C19, UCP1
